Regulator (lncRNA or gene): TOB1-AS1 (TOB1 antisense RNA 1)
Species: Homo sapiens
Database: LncTarD

Positively regulated targets (7):
- IP6K2 (inositol hexakisphosphate kinase 2): Non-small cell lung cancer, ceRNA(miR-23a-3p), cell proliferation(-);cell migration(-); Non-small cell lung cancer, ceRNA(miR-23b-3p), cell proliferation(-);cell migration(-); PMID 31772627
- E4F1 (E4F transcription factor 1): Non-small cell lung cancer, ceRNA(miR-27a-3p), cell proliferation(-);cell migration(-); Non-small cell lung cancer, ceRNA(miR-27b-3p), cell proliferation(-);cell migration(-); PMID 31772627
- DTX3 (deltex E3 ubiquitin ligase 3): Non-small cell lung cancer, ceRNA(miR-23b-3p), cell proliferation(-);cell migration(-); PMID 31772627
- TSPYL4 (TSPY like 4): Non-small cell lung cancer, ceRNA(miR-27b-3p), cell proliferation(-);cell migration(-); Non-small cell lung cancer, ceRNA(miR-27a-3p), cell proliferation(-);cell migration(-); Non-small cell lung cancer, ceRNA(miR-23c), cell proliferation(-);cell migration(-); Non-small cell lung cancer, ceRNA(miR-23b-3p), cell proliferation(-);cell migration(-); Non-small cell lung cancer, ceRNA(miR-23a-3p), cell proliferation(-);cell migration(-); PMID 31772627
- DYNC2LI1 (dynein cytoplasmic 2 light intermediate chain 1): Non-small cell lung cancer, ceRNA(miR-23b-3p), cell proliferation(-);cell migration(-); Non-small cell lung cancer, ceRNA(miR-23a-3p), cell proliferation(-);cell migration(-); Non-small cell lung cancer, ceRNA(miR-27b-3p), cell proliferation(-);cell migration(-); Non-small cell lung cancer, ceRNA(miR-27a-3p), cell proliferation(-);cell migration(-); PMID 31772627
- COG7 (component of oligomeric golgi complex 7): Non-small cell lung cancer, ceRNA(miR-27a-3p), cell proliferation(-);cell migration(-); Non-small cell lung cancer, ceRNA(miR-27b-3p), cell proliferation(-);cell migration(-); PMID 31772627
- NEU1 (neuraminidase 1): Gastric cancer, ceRNA(miR-23a), cell proliferation(+);apoptosis process(-);cell migration(+);cell invasion(+);WNT/beta-catenin signaling pathway(+); PMID 31799657

Negatively regulated targets (1):
- miR-27b-3p: Multiple myeloma, sponge, MAPK signaling pathway(+);PI3K/AKT/mTOR signaling pathway(+);p53 signaling pathway(+); PMID 34919276
